Organism: Mus musculus
Source: Gene Ontology annotations
Aspect: cellular component
Evidence codes: IBA biological aspect of ancestor; IEA electronic annotation; ISO sequence orthology

Genes annotated directly (6):
- Lct (lactase): is active in, IBA | located in, IEA; ISO
- Abcg2 (ATP binding cassette subfamily G member 2 (Junior blood group)): located in, ISO
- Abcb1b (ATP-binding cassette, sub-family B member 1B): located in, ISO
- Slc38a1 (solute carrier family 38, member 1): located in, ISO; IEA
- Slc7a5 (solute carrier family 7 (cationic amino acid transporter, y+ system), member 5): located in, ISO; IEA
- Abcc4 (ATP-binding cassette, sub-family C member 4): located in, ISO

GO term: external side of apical plasma membrane
The leaflet the apical region of the plasma membrane that faces the extracellular side of the cell, including any protein embedded in, attached to, or peripherally associated with it.
Identifier: GO:0098591
Parent terms: is a external side of plasma membrane; part of apical plasma membrane
